# Cell Surface Receptor Protein Tyrosine Kinase Signaling Pathway (GO:0007169)

Organism: Homo sapiens
Source: Enrichr library GO Biological Process 2026
Set type: genes annotated to a Gene Ontology biological process
Resource: http://www.geneontology.org/

Genes (297):
LYN ANKS1B SH2B2 CSH1 CLNK TRIM71 PLAT EPHB4 KALRN SAMD10 SHC2 VEGFB GRB10 STXBP4 ZFYVE27 BAIAP2 A1BG EFNB3 FGF19 RYK XBP1 CD4 RHOQ ANGPTL1 GP6
EFS AKT2 FGF9 MYO1C IRS2 ALKAL2 BDKRB2 ERBB2 GAB1 MAPKAPK3 ERBB4 FGF21 DOK4 GALNT3 EPHA4 EFNA3 PAK1 FOXC2 IRS4 GHR PDGFC GFRA3 DOK5 RAPGEF1 SRC
FGF14 APC RELA FER MAPK14 MERTK PIK3R3 PDE3B IL31RA ARHGEF7 PSPN VAV1 EPHB1 PTPN2 SHOC2 NRG1 AKT1 FIBP FGFR3 RAC1 KL CSHL1 MUC20 PTK2B HCK
NTRK1 NUS1 EPHA6 CRK FGFR4 RARRES2 PDPK1 VEGFA PILRB PTK6 INSR NAMPT PTPRT KIT GH1 BLK FGF3 ANKS1A PIK3C2A RAPGEF2 TIAM1 STAT3 EFNB2 NTF3 PLCB1
BLNK VEGFC FGF12 MTCL2 TYRO3 RAB14 FGFR2 FGF5 CASP3 CSF1R FGF22 RGS14 MET BCAR1 SLC39A14 SHC4 VEGFD PAK3 EPHB2 EFNB1 LCK FRS3 NTRK2 PTK2 PIK3CA
PTPRJ TEK GIGYF1 GIGYF2 MST1R PDGFRB GRB2 CD8B IDE FGF23 EFNA2 EPHB6 STMN1 TIE1 NTF4 MVP EIF2AK3 ROS1 GFRA4 GSK3A INS FLT3 CD3E IGF1R SOCS7
JAK2 IRS1 MMP9 APPL1 PIK3CD ANGPT2 PDK4 CASS4 PRKD2 PRKD1 PDGFB KDR SHC3 FGFR1 SAMD12 C2CD5 CSF1 GFRA1 HSPB1 CSH2 ANGPT1 HGF GRB7 FLRT3 FYN
RET FLRT2 INSRR PTPRG PTPN11 FOXO1 STAP1 PAK2 LTK EFNA5 SRMS FGF7 ARTN EPHA2 POLR1G CDK5R1 DDIT4 SORBS1 AHI1 MPZL1 GDNF CD8A ERBB3 EPHA1 EPHA10
DOCK3 CEP57 CHURC1 ROR2 NFATC4 NGEF AP3S1 FOXO4 SIPA1L1 PDGFRA SULF1 NCK1 FGF2 SULF2 FGF8 DDR2 PDK2 SHC1 FGF17 EPHB3 GRB14 RASA1 SH2D6 ROR1 AKT3
DDR1 FLT4 COL4A6 FGF4 SOCS2 ALK FGF1 PDGFD MAPK1 BDNF EFNA1 GH2 PHIP NCK2 LCP2 PIK3CB HAP1 FGF16 PGF FGF20 NGF MTSS1 PRLR IGF1 FLRT1
NR4A3 GFRA2 COL4A2 NRP1 MMP2 EPHA7 VAV2 EPHA8 FRS2 MUSK NEDD9 MAPKAPK2 FGF18 NTRK3 CNKSR1 ABI1 FGF6 CSF2RA KIF16B ALKAL1 ANGPT4 GSK3B PXN FLT1 EPHA3
FOXC1 BCAR3 EFNA4 FRK ARHGEF28 PIK3R1 FGR CD7 CAV2 EPHA5 AXL CHN1 IGF2 DOK1 GPLD1 YES1 PIK3R2 PDGFA FGF10 UBASH3B NRTN SHCBP1
